Organism: Aspergillus nidulans FGSC A4
Source: Gene Ontology annotations
Aspect: biological process
Evidence codes: IBA biological aspect of ancestor; IEA electronic annotation

Genes annotated directly (1):
- eb1 (microtubule-binding protein BIM1): involved in, IBA; IEA

GO term: protein localization to microtubule
A process in which a protein is transported to, or maintained at, a microtubule.
Identifier: GO:0035372
Synonyms: protein localisation to microtubule
Parent terms: is a protein localization to microtubule cytoskeleton
